Disease: amyloidosis
Species: Xenopus laevis
Database: Alliance of Genome Resources disease annotations
Description: A disease of metabolism that is characterized by extracellular tissue deposition of mis-folded amyloid fibrils built up by twisted protofilaments, deposited in the spaces between the cells of vital organs, causing disruption of organ tissue structure and function. These deposits may result in a wide range of clinical manifestations depending upon their type, location, and the amount of deposition.
Identifier: DOID:9120
Synonyms: amyloid disease; amyloidoses
Parent terms: is a Proteostasis Deficiencies
Child terms with annotated genes: immunoglobulin light chain amyloidosis (4); Familial Amyloidosis (21); Amyloid Neuropathies (7); amyloidoma (4); cerebral amyloid angiopathy (7)
Evidence codes: IEA electronic annotation

Associated genes (22):
- adipoq.L (adiponectin, C1Q and collagen domain containing L homeolog): marker via orthology, IEA based on ADIPOQ (Hsa)
- adipoq.S (adiponectin, C1Q and collagen domain containing S homeolog): marker via orthology, IEA based on ADIPOQ (Hsa)
- apcs.2.S (amyloid P component, serum, gene 2 S homeolog): implicated via orthology, IEA based on APCS (Hsa)
- apcs.L (amyloid P component, serum gene 1 L homeolog): implicated via orthology, IEA based on APCS (Hsa)
- app.L (amyloid beta precursor protein L homeolog): implicated via orthology, IEA based on APP (Hsa)
- app.S (amyloid beta precursor protein S homeolog): implicated via orthology, IEA based on APP (Hsa)
- csf1.S (colony stimulating factor-1 S homeolog): marker via orthology, IEA based on CSF1 (Hsa)
- got1.S (glutamic-oxaloacetic transaminase 1 homeolog): implicated via orthology, IEA based on GOT1 (Hsa)
- htt.L (huntingtin L homeolog): implicated via orthology, IEA based on HTT (Hsa)
- htt.S (huntingtin S homeolog): implicated via orthology, IEA based on HTT (Hsa)
- il6.L (interleukin 6 L homeolog): implicated via orthology, IEA based on IL6 (Hsa)
- il6.S (interleukin 6 S homeolog): implicated via orthology, IEA based on IL6 (Hsa)
- itm2b.L (integral membrane protein 2B L homeolog): implicated via orthology, IEA based on ITM2B (Hsa)
- lyz.L (lysozyme L homeolog): implicated via orthology, IEA based on LYZ (Hsa)
- serpine1.L (serpin peptidase inhibitor, clade E (nexin, plasminogen activator inhibitor type 1), member 1 L homeolog): implicated via orthology, IEA based on SERPINE1 (Hsa)
- serpine1.S (serpin peptidase inhibitor, clade E (nexin, plasminogen activator inhibitor type 1), member 1 S homeolog): implicated via orthology, IEA based on SERPINE1 (Hsa)
- tnf.L (tumor necrosis factor L homeolog): marker via orthology, IEA based on TNF (Hsa)
- tnf.S (tumor necrosis factor S homeolog): marker via orthology, IEA based on TNF (Hsa)
- tnfrsf1a.L (TNF receptor superfamily member 1A L homeolog): marker via orthology, IEA based on TNFRSF1A (Hsa)
- tnfrsf1a.S (TNF receptor superfamily member 1A S homeolog): marker via orthology, IEA based on TNFRSF1A (Hsa)
- ttr.L (transthyretin L homeolog): implicated via orthology, IEA based on TTR (Hsa)
- ttr.S (transthyretin S homeolog): implicated via orthology, IEA based on TTR (Hsa)

Further genes annotated to more specific terms (23):
fga.L, mmp1.S, mmp1.L, tgfbi.S, gsn.L, aoc3.L, tgfbi.L, osmr.S, b2m.L, gsn.S, apoe.L, mmp2.S, mmp3.L, apoe.S, gpnmb.L, aqp4.L, aoc3.S, clu.L, b2m.S, fga.S, pola1.S, osmr.L, aqp4.S
